Organism: Homo sapiens
Source: Enrichr library Azimuth Cell Types 2021
Set type: marker genes of a cell type
Resource: https://azimuth.hubmapconsortium.org/

Genes (14):
- ASPM (assembly factor for spindle microtubules)
- CD247 (CD247 molecule)
- CLSPN (claspin)
- FCER1G (Fc epsilon receptor Ig)
- KLRF1 (killer cell lectin like receptor F1)
- MKI67 (marker of proliferation Ki-67)
- PCLAF (PCNA clamp associated factor)
- PCNA (proliferating cell nuclear antigen)
- SMC2 (structural maintenance of chromosomes 2)
- STMN1 (stathmin 1)
- TOP2A (DNA topoisomerase II alpha)
- TRDC (T cell receptor delta constant)
- TYMS (thymidylate synthetase)
- TYROBP (transmembrane immune signaling adaptor TYROBP)

Gene set: Proliferating Natural Killer CL0000623
